GO term: enteric smooth muscle cell differentiation
Species: Sus scrofa
Database: Gene Ontology annotations
Description: The process in which a relatively unspecialized cell acquires specialized features of a smooth muscle cell of the intestine.
Identifier: GO:0035645
Synonyms: intestinal smooth muscle cell differentiation
Parent terms: is a smooth muscle cell differentiation; part of digestive tract development
Aspect: biological process
Evidence codes: IEA electronic annotation

Genes annotated directly (1):
- EDNRB (endothelin receptor type B): involved in, IEA
